mating behavior, sex discrimination
Rattus norvegicus, Gene Ontology annotations

The behavior of individuals for the purpose of discriminating between the sexes, for the purpose of finding a suitable mating partner.

Identifier: GO:0048047
Synonyms: mating behaviour, sex discrimination
Parent terms: is a mating behavior
Aspect: biological process
Evidence codes: ISO sequence orthology

Genes annotated directly (2):
- Trpc2 (transient receptor potential cation channel subfamily C member 2): acts upstream of or within, ISO
- Xndc1n (XRCC1 N-terminal domain containing 1, N-terminal like): acts upstream of or within, ISO
